Transcription factor: ZNF804B (zinc finger protein 804B)
Species: Homo sapiens
Database: ChEA3, Enrichr query co-occurrence library
Content: the 300 genes that most often appear with the factor in gene lists submitted for enrichment analysis

Co-occurring genes (298):
CNTN5, CSMD1, CSMD3, LRP1B, MPP2, CHD6, PTPRT, NRXN1, CNTNAP5, RBFOX1, GRID2, CNTNAP2, LHFPL3, MAGI2, NRXN3, CADPS2, GRM8, CDH12, CNTN4, CDH13, DPP6, RELN, RYR2, UNC13C, CDH19,
THSD7B, TENM2, DSCAM, FSTL5, RIMS1, PTPRN2, CTNNA2, CLSTN2, CACNA2D1, NELL1, SGCZ, GPC5, ESRRG, CTNNA3, ZFPM2, ERBB4, PCDH15, ROBO2, KCND2, ASIC2, PDE4D, GRM7, GRIN2B, ADGRV1, EPHA6,
PRKG1, DPP10, NXPH1, NKAIN2, HECW1, OPCML, MDGA2, ANKS1B, KCNB2, DLGAP2, MYO16, NCKAP5, EPHA5, NRG3, ADGRL3, GRIK5, TRHDE, ERC2, PTPRD, PCLO, GRM5, CDH18, MACROD2, LRRC4C, DGKI,
PHACTR1, CACNA2D3, ARPP21, FGF14, KCNMA1, CNTN1, SLC6A2, TRPM3, GPR158, ANK3, CADM2, RALYL, CDH8, GABRG3, PPFIA2, ZNF385B, KCNH7, THSD7A, CNTN6, AGBL4, GRIN2A, DCC, DOK6, ZNF385D, HHAT,
HDAC9, ADGRB3, KIAA1217, PCDH7, LRRTM4, GALNTL6, MYT1L, NAV2, TENM4, SHANK2, PMEL, AKAP6, PLCB1, DAB1, NRG1, DLEC1, NELL2, LGALS12, EYS, NLGN1, SDK1, PLXNA4, PREX2, ATP8A2, PDE10A,
CA10, KIF26B, MECOM, LPAR1, KCNIP4, FAT3, GPC6, NCAM2, CACNA1A, SEMA3E, DMD, LAMA2, FREM2, LUZP2, CADPS, CTNND2, AFF3, CAMTA1, RYR3, TMEM132D, HS6ST3, ALK, SPHKAP, TAFA1, DNAH11,
DLGAP1, SNTG1, SLC24A3, GABRB3, PCDHGA5, SORCS1, RIMS2, EPHA3, CDH4, CPAMD8, DGKB, HCN1, GRID1, FGF12, POU6F2, ANO3, ELMO1, ABCB1, NOL4, PLD5, LRRC7, GRM3, TENM1, ROBO1, NAALADL2,
CACNA1E, INPP4B, RORA, LRFN5, PDZD2, NTNG2, NALF1, SYNE1, SORCS3, SULF1, ANK2, LINGO2, CCSER1, UNC5D, NAV3, KCNH5, HMCN1, NEGR1, SYT1, PRKN, BRINP3, UNC5C, PRDM16, CXCL10, CHN2,
LSAMP, CACNA1C, SPOCK3, MGAT4C, ABCA13, ZNF804A, ARHGAP42, FMN2, EYA2, NR3C2, SEMA5A, ADAM12, EGFR, DACH1, GLIS3, PCSK2, XIRP2, PSD3, TMEM108, DPYSL2, PDZRN4, FAM135B, ATRNL1, USH2A, NBEA,
PTPRM, SLC8A1, PTP4A3, PKHD1, CDH10, LRP2, NKAIN3, CD200R1, ADCY8, KCNQ5, NRCAM, FHIT, TMEM132B, ADGRL2, CFTR, SORBS2, XKR4, COL24A1, ASTN2, AUTS2, CNKSR2, NTM, TAFA2, NPAS3, GABBR2,
SOX5, PTPRR, EDIL3, PTPRG, RAPGEF4, DPYD, SH3GL2, BRINP1, WWOX, ADAMTSL3, CFAP47, SORCS2, FOXP2, PDZRN3, DDX11, COL14A1, SETBP1, SLIT2, FRAS1, ZFHX3, FGFR1, ADCY1, OXR1, RGS7, TRAPPC9,
SVEP1, SLC44A5, EPHA7, SLC24A2, MTUS2, DOCK3, GRIA1, PCDH9, KALRN, PTPRU, TPK1, AFF2, PRKCE, IQGAP2, SEMA3A, FRY, THRB, KCNQ3, TNR, COL19A1, PDE4B, TLL1, GUCY1A2
